Organism: Rattus norvegicus
Source: miEAA, GO Annotations indirect mature

microRNAs (2):
- rno-miR-124-3p
- rno-miR-29b-3p

microRNA set: integrin alpha1-beta1 complex (GO:0034665)
